phosphatidylinositol phosphate 4-phosphatase activity (GO:0034596)
Homo sapiens, miEAA, GO Annotations indirect mature

microRNAs (107):
- hsa-miR-335-5p
- hsa-miR-8062
- hsa-miR-93-5p
- hsa-miR-7974
- hsa-miR-424-5p
- hsa-miR-4524b-5p
- hsa-miR-149-3p
- hsa-miR-3689b-3p
- hsa-miR-2467-3p
- hsa-miR-6799-5p
- hsa-miR-485-5p
- hsa-miR-450a-1-3p
- hsa-miR-7977
- hsa-miR-6514-3p
- hsa-miR-887-5p
- hsa-miR-6785-5p
- hsa-miR-15a-5p
- hsa-miR-106b-5p
- hsa-miR-30c-5p
- hsa-miR-891a-3p
- hsa-miR-410-3p
- hsa-miR-6780a-5p
- hsa-miR-6883-5p
- hsa-miR-921
- hsa-miR-186-5p
- hsa-miR-20b-5p
- hsa-miR-6811-3p
- hsa-miR-30c-1-3p
- hsa-miR-15b-5p
- hsa-miR-103a-3p
- hsa-miR-324-3p
- hsa-miR-3153
- hsa-miR-3689c
- hsa-miR-6862-5p
- hsa-miR-505-5p
- hsa-miR-92b-3p
- hsa-miR-30b-3p
- hsa-miR-1-3p
- hsa-miR-4728-5p
- hsa-miR-92a-3p
- hsa-miR-142-3p
- hsa-miR-369-3p
- hsa-miR-3688-5p
- hsa-miR-7106-5p
- hsa-miR-19b-3p
- hsa-miR-5692b
- hsa-miR-6779-5p
- hsa-miR-95-5p
- hsa-miR-503-5p
- hsa-miR-195-5p
- hsa-miR-10a-5p
- hsa-miR-519d-3p
- hsa-miR-4462
- hsa-miR-646
- hsa-miR-450b-5p
- hsa-miR-3122
- hsa-miR-3689a-3p
- hsa-miR-4253
- hsa-miR-4524a-5p
- hsa-miR-6788-5p
- hsa-miR-141-5p
- hsa-miR-17-5p
- hsa-miR-1251-3p
- hsa-miR-6722-5p
- hsa-miR-4668-5p
- hsa-miR-484
- hsa-miR-374a-5p
- hsa-miR-7-2-3p
- hsa-miR-374b-5p
- hsa-miR-3945
- hsa-miR-6838-5p
- hsa-miR-127-5p
- hsa-miR-6768-3p
- hsa-miR-1245a
- hsa-miR-155-5p
- hsa-miR-378a-3p
- hsa-miR-3606-5p
- hsa-miR-214-5p
- hsa-miR-192-5p
- hsa-miR-425-5p
- hsa-miR-16-5p
- hsa-miR-382-5p
- hsa-miR-20a-5p
- hsa-miR-30c-2-3p
- hsa-miR-6884-5p
- hsa-miR-6739-5p
- hsa-miR-6513-5p
- hsa-miR-3913-5p
- hsa-miR-215-5p
- hsa-miR-497-5p
- hsa-miR-1273h-5p
- hsa-miR-495-3p
- hsa-miR-320a-3p
- hsa-miR-101-3p
- hsa-miR-8079
- hsa-miR-19a-3p
- hsa-miR-26b-5p
- hsa-miR-7-1-3p
- hsa-miR-3692-3p
- hsa-miR-5692c
- hsa-miR-4753-5p
- hsa-miR-32-5p
- hsa-miR-383-3p
- hsa-miR-21-5p
- hsa-miR-6733-5p
- hsa-miR-5688
- hsa-miR-1301-3p
